# 2-oxoglutarate-dependent dioxygenase activity

Organism: Homo sapiens
Source: Harmonizome dataset GO Molecular Function Annotations 2025
Set type: molecular function
Association: gene-molecular function associations from curated gene annotations
Measurement: association by literature curation

Genes (43):
ALKBH1, ALKBH2, ALKBH3, ALKBH4, ALKBH5, BBOX1, EGLN1, EGLN2, EGLN3, FTO, HSPBAP1, JMJD4, JMJD6, JMJD7, KDM2A, KDM2B, KDM3A, KDM4A, KDM4B, KDM4C, KDM4D, KDM4E, KDM5A, KDM5B, KDM5C,
KDM5D, KDM6A, KDM6B, KDM7A, KDM8, P4HTM, PHF2, PHF8, PHYH, PHYHD1, RIOX1, RIOX2, TET1, TET2, TET3, TMLHE, TYW5, UTY

Link: http://amigo.geneontology.org/amigo/term/GO:0016706
